# NKX2-3 (NK2 homeobox 3)

Organism: Homo sapiens
Source: ChEA3 tissue library, circulatory
Content: genes co-expressed with the factor in samples of this tissue

Co-expressed genes (300):
LUZP4P1, H2AC20, CYCSP26, AC124312.1, H2AC19, KCNH7, H4C2, H4C14, H3C10, H3P4, CTD-2005D20.1, OR51F3P, ANKRD30BL, H3C7, H3-7, IGHV3OR16-13, RP11-393K19.1, IGKV1-22, H3C15, H3C14, H2AC14, H2AC6, H2BC10, H3C1, KRT75,
RP11-689J19.1, CSN1S2AP, OR13C7, SOX1, H2AC25, H4C4, H3C6, AF131215.1, XKR6, AIG1P1, FBN2, RP1-34B20.21, H4C8, H2BC4, RP11-477L16.2, H3C3, CTD-2278B20.1, RP11-224O19.4, HOXC12, RP11-115M14.1, CTF2P, RP11-500G9.1, RP11-432I13.6, CTD-2342N23.2, EEF1GP6,
RP11-209D20.2, MRPS16P3, H4C16, H2BC26, RP11-224O19.5, IGKV1OR22-1, C2CD4A, H2BC11, KRT18P12, POU3F2, H2AC11, RP11-645C24.6, PREX2, IGLV7-35, RP11-403B2.3, H3C8, ZNF75A, RP11-162I7.2, DENND11, BCHE, AC226150.3, H2BC13, H3C13, CHSY3, RP11-72J9.1,
RP3-468B3.4, RP11-268G12.2, RTL1, RP11-548K12.7, OR4K15, GJA5, HSPE1P12, RPS3AP3, H2AC13, RP11-1070B7.3, FCF1P10, H2BC9, CYP51A1, H3C2, AC017078.1, H2BC6, SLC45A4, RP11-479G22.7, ATP6V1A, HOXA13, RP11-746M1.2, SUMO2P14, C2CD4B, RP11-161H23.10, RP11-235P11.1,
H2BC1, ARHGAP4, RP11-184I16.3, OR2B11, RP11-95I19.2, ADAM2, RP11-180P8.5, OR4A47, FSBP, RP4-756H11.4, RP11-403D15.1, SLC25A1P4, U91328.2, AC108059.4, MICOS10P4, FAM217A, NALCN, RP11-11A5.1, RP11-572M11.2, RP11-648M2.1, DLL4, SAPCD2P3, THAP12P3, H2BC3, EIF4A2,
SNRPCP4, CLPB, ADCY9, PHB1P13, MZT1P1, RP11-12A20.10, PAFAH1B2, H4C6, RLN3, LRP1B, H2AC4, CYP2G2P, H2BC5, JTBP1, VPS50, RP11-775A1.2, TRPM5, RP11-17P16.2, AC006538.4, H1-5, RP3-422G23.4, H2BC7, ARHGAP19-SLIT1, CTD-2110K23.1, DPRXP5,
SLC7A5P2, AC011406.2, HOXD13, CUBNP3, MOCOS, AC091180.1, RP11-588D3.1, RP4-675G8.3, CTB-159G17.4, RP11-170L3.4, SNX25, ACTL7A, MAPK9, RPS6P23, CAND1, RP11-457I16.4, GLUD1, PHACTR2P1, RPL27P12, RP11-424E7.3, ATP6V1G1P6, BRI3P1, STXBP5L, AC125634.1, AC109631.1,
H4C9, RP11-179D22.1, RP11-723O4.6, HMGN2P38, RELL1, RP11-57A24.2, DEFB108C, COX6B1P5, HMGN1P12, KLHL11, SAMD11P1, ST6GALNAC5, POLHP1, RP11-299A16.1, RP11-10G15.4, RP5-1115A15.2, SNAI3, SOD2P1, ARGFX, PABPC4L, NOVA2, PLEKHG7, ZMYM1, TAS2R46, SMG1P6,
SLC22A3, B3GALNT2, ANKRD36C, HMGCR, AC092835.2, RP11-60E8.4, H2AC17, XYLT2, CTB-20D2.1, RP11-99E15.3, NTN3, RPS3P2, FASTKD2, RP11-176H8.1, RP11-797J4.1, EIF1AD, AC000078.5, H4C5, ZNF805, RP11-639E23.1, MSMP, RP11-155N3.4, ANKRD30BP3, ACSL3, RP11-767L7.2,
ATG5, RNF144B, PHB1P2, MSMO1, LIPG, RP11-613M10.8, RP11-666F17.2, CTC-527H23.1, CTC1, ELP1, COQ10BP2, SLC46A3, ATG7, ONECUT2, RP11-402L5.2, AL355480.2, RP11-5N19.3, ZNF845, RP11-702C7.1, AADACP1, RPL12P20, NBAS, GLDCP1, UBE2CP1, RP11-435I3.1,
CRK, AC096949.1, ITM2BP1, ARSI, ACTG1P18, RPRD1A, ELOBP3, MANBA, ZNF877P, RP11-475D10.5, NMNAT1, STT3B, H4C1, COP1P1, RP11-673D15.8, USP17L15, RP5-979D14.1, ZNF484, IGLV4-3, RP11-451F14.1, SCAMP1, UBA6, H2AC16, ECEL1P3, TRHDE,
POLG, KRTAP19-8, RP11-72B4.2, COX6B1P6, RP11-598P20.3, FBXL5, PMS1, DUXAP4, SEC23A, RP11-49I11.3, POU3F3, RP11-170N16.2, RP11-172C16.5, PHB1P6, RP11-98J23.2, H2BC15, WDR86, MSH4, RGS21, AC007279.2, AC010740.1, DEFB106B, SLC71A1, INTS2, LDHAL6B
